# clathrin coat assembly

Organism: Drosophila melanogaster
Source: Gene Ontology annotations
Aspect: biological process
Evidence codes: IBA biological aspect of ancestor; IEA electronic annotation

The process that results in the assembly of clathrin triskelia into the ordered structure known as a clathrin cage.

Genes annotated directly (4):
- Hip1 (Huntingtin interacting protein 1): involved in, IBA
- CG8176 (uncharacterized protein): involved in, IBA
- lap (like-AP180): involved in, IEA
- lqfR (liquid facets-Related): involved in, IBA

Identifier: GO:0048268
Synonyms: clathrin cage assembly
Parent terms: is a protein-containing complex assembly
